microRNA set: positive regulation of proteoglycan biosynthetic process (GO:1902730)
Species: Homo sapiens
Database: miEAA, GO Annotations indirect mature

microRNAs (1):
hsa-miR-335-5p
